Organism: Mus musculus
Source: Alliance of Genome Resources disease annotations
Further genes annotated only to more specific terms: 1415
Evidence codes: IEA electronic annotation; TAS traceable author statement

Associated genes (18):
- Adra1a (adrenergic receptor, alpha 1a): implicated via orthology, IEA based on Adra1a (Rno)
- Aqp2 (aquaporin 2): implicated via orthology, IEA based on Aqp2 (Rno)
- Avp (arginine vasopressin): implicated via orthology, IEA based on Avp (Rno)
- Bmp4 (bone morphogenetic protein 4): implicated, TAS (Bmp4<tm2Blh>) PMID:10749566
- C3 (complement component 3): marker via orthology, IEA based on C3 (Hsa)
- Col4a3 (collagen, type IV, alpha 3): implicated via orthology, IEA based on COL4A3 (Hsa)
- Col4a4 (collagen, type IV, alpha 4): implicated via orthology, IEA based on COL4A4 (Hsa)
- Col4a5 (collagen, type IV, alpha 5): implicated via orthology, IEA based on Col4a5 (Rno)
- Esr1 (estrogen receptor 1 (alpha)): implicated via orthology, IEA based on Esr1 (Rno)
- Esr2 (estrogen receptor 2 (beta)): implicated via orthology, IEA based on Esr2 (Rno)
- Fos (Fos proto-oncogene, AP-1 transcription factor subunit): implicated via orthology, IEA based on Fos (Rno)
- Gfap (glial fibrillary acidic protein): implicated via orthology, IEA based on Gfap (Rno)
- Htr2a (5-hydroxytryptamine (serotonin) receptor 2A): implicated via orthology, IEA based on HTR2A (Hsa), Htr2a (Rno)
- Lzts2 (leucine zipper, putative tumor suppressor 2): implicated, TAS (Lzts2<tm1.1Zsu>) PMID:21949185
- Mapk1 (mitogen-activated protein kinase 1): marker via orthology, IEA based on Mapk1 (Rno)
- Mbp (myelin basic protein): marker via orthology, IEA based on MBP (Hsa)
- Ugt1a1 (UDP glucuronosyltransferase 1 family, polypeptide A1): implicated via orthology, IEA based on Ugt1a1 (Rno)
- Vim (vimentin): implicated via orthology, IEA based on Vim (Rno)

Disease: urinary system disease
A disease of anatomical entity that is located in kidney, ureter, bladder and urethra.
Identifier: DOID:18
Synonyms: ABNORMALITY OF THE URINARY SYSTEM; non-neoplastic urinary tract disease; urinary system disorder; urinary tract disease; urological disease; urological diseases
Parent terms: is a Urogenital Diseases
Child terms with annotated genes: urofacial syndrome (2); autosomal recessive cutis laxa type IC (1); urolithiasis (48); urinary tract infection (13); congenital anomalies of kidney and urinary tract syndrome with or without hearing loss, abnormal ears, or developmental delay (2); ureteral disease (85); bladder disease (295); urinary system cancer (397); urinary tract obstruction (86); kidney disease (1306); urinary system benign neoplasm (3); urethral disease (20); Urination Disorders (247)
